Organism: Caenorhabditis elegans
Source: Alliance of Genome Resources disease annotations
Evidence codes: IEA electronic annotation

Associated genes (3):
- K11H3.3 (Putative tricarboxylate transport protein, mitochondrial): implicated via orthology, IEA based on SLC25A1 (Hsa)
- lhgd-1 (L-2-hydroxyglutarate dehydrogenase, mitochondrial): implicated via orthology, IEA based on L2HGDH (Hsa)
- Y37B11A.3 (Citrate transport protein): implicated via orthology, IEA based on SLC25A1 (Hsa)

Further genes annotated to more specific terms (3):
dhgd-1, idh-1, idh-2

Disease: 2-hydroxyglutaric aciduria
An amino acid metabolic disorder that is an autosomal recessive neurometabolic disorder characterized by the significant elevation of urinary levels of hydroxyglutaric acid causing progressive brain damage.
Identifier: DOID:0050573
Synonyms: 2-Hga; 2-hydroxyglutaricaciduria
Parent terms: is a Metabolic Brain Diseases, Inborn; is a amino acid metabolic disorder
Child terms with annotated genes: L-2-hydroxyglutaric aciduria (1); D-2-hydroxyglutaric aciduria (3); combined D-2- and L-2-hydroxyglutaric aciduria (2)
